Organism: Homo sapiens
Source: DisGeNET, all sources
Class: Finding

Score 0.3 or more (1):
- MYRF (myelin regulatory factor)

Score 0.1 to 0.3 (46):
RERE, CSTA, ELN, FGF3, GABRD, GJA1, GTF2I, HARS1, LIMK1, SMAD4, MT-TS2, MYO7A, PCYT1A, RFC2, RMRP, SKI, CLRN1, CLIP2, OGT, KCNAB2, BAZ1B, TGM5, GTF2IRD1, USH1C, TUBB4B,
CIB2, RAI1, ARSG, CRB1, TMEM98, AUTS2, TBL2, IFT52, IFT122, RPGRIP1, WDR35, WDR19, PRDM16, CDH23, PCDH15, MFRP, CEP78, IFT43, USH1G, LCA5, PRSS56

Disease: Hyperopia, High
UMLS: C1855925
